# mir24

Organism: Homo sapiens
Source: Harmonizome dataset GeneRIF Biological Term Annotations
Set type: biological term
Association: gene-biological term associations from literature-supported statements describing functions of genes
Measurement: association by literature curation

Genes (31):
- ACVR1B (activin A receptor type 1B)
- TGFB1 (transforming growth factor beta 1)
- CDKN2A (cyclin dependent kinase inhibitor 2A)
- NDST1 (N-deacetylase and N-sulfotransferase 1)
- AGPAT2 (1-acylglycerol-3-phosphate O-acyltransferase 2)
- MIR22 (microRNA 22)
- MIR24-1 (microRNA 24-1)
- ARNT (aryl hydrocarbon receptor nuclear translocator)
- REG4 (regenerating family member 4)
- HNF1A (HNF1 homeobox A)
- MIR365A (microRNA 365a)
- MIR126 (microRNA 126)
- S100A8 (S100 calcium binding protein A8)
- MIR205 (microRNA 205)
- MIR24-2 (microRNA 24-2)
- ICOSLG (inducible T cell costimulator ligand)
- MIR21 (microRNA 21)
- MYC (MYC proto-oncogene, bHLH transcription factor)
- FURIN (furin, paired basic amino acid cleaving enzyme)
- FAF1 (Fas associated factor 1)
- MIR30D (microRNA 30d)
- MIR27A (microRNA 27a)
- DND1 (DND microRNA-mediated repression inhibitor 1)
- MIR34A (microRNA 34a)
- VEGFA (vascular endothelial growth factor A)
- E2F2 (E2F transcription factor 2)
- H2AX (H2A.X variant histone)
- CDKN1B (cyclin dependent kinase inhibitor 1B)
- HNF4A (hepatocyte nuclear factor 4 alpha)
- XIAP (X-linked inhibitor of apoptosis)
- ST7L (suppression of tumorigenicity 7 like)
